Organism: Macaca mulatta
Source: Gene Ontology annotations
Aspect: molecular function
Evidence codes: IBA biological aspect of ancestor; IEA electronic annotation

Genes annotated directly (5):
- AFF2 (ALF transcription elongation factor 2): enables, IEA
- DHX30 (DExH-box helicase 30): enables, IBA
- DHX36 (DEAH-box helicase 36): enables, IBA; IEA
- FMR1 (Fragile X messenger ribonucleoprotein 1): enables, IEA
- MCRS1 (microspherule protein 1): enables, IEA

GO term: G-quadruplex RNA binding
Binding to a G-quadruplex RNA structure, in which groups of four guanines adopt a flat, cyclic hydrogen-bonding arrangement known as a guanine tetrad.
Identifier: GO:0002151
Synonyms: G quadruplex binding; G quartet RNA binding
Parent terms: is a RNA binding
